microRNA set: negative regulation of epidermal cell differentiation (GO:0045605)
Species: Mus musculus
Database: miEAA, GO Annotations indirect mature

microRNAs (20):
mmu-miR-1195 mmu-miR-1199-5p mmu-miR-124-5p mmu-miR-1264-5p mmu-miR-129-5p mmu-miR-133a-3p mmu-miR-133b-3p mmu-miR-137-3p mmu-miR-1929-5p mmu-miR-1958 mmu-miR-214-3p mmu-miR-26a-5p mmu-miR-3089-5p mmu-miR-34a-3p mmu-miR-34a-5p mmu-miR-5135 mmu-miR-546 mmu-miR-665-3p mmu-miR-804 mmu-miR-92a-3p
